# endoplasmic reticulum tubular network organization

Organism: Xenopus laevis
Source: Gene Ontology annotations
Aspect: biological process
Evidence codes: IEA electronic annotation; ISS sequence or structural similarity

A process that is carried out at the cellular level which results in the assembly, arrangement of constituent parts, or disassembly of the endoplasmic reticulum (ER) tubular network. The ER tubular network is the ER part that that has membranes with high curvature in cross-section.

Genes annotated directly (3):
- lnpk.L (lunapark, ER junction formation factor L homeolog): acts upstream of or within, IEA
- lnpk.S (lunapark, ER junction formation factor S homeolog): acts upstream of or within, IEA
- tmem170a.S (transmembrane protein 170A S homeolog): acts upstream of or within, ISS

Further genes annotated to more specific terms (4):
- atl2.L (atlastin GTPase 2 L homeolog)
- atl2.S (atlastin GTPase 2 S homeolog)
- atl3.L (atlastin GTPase 3 L homeolog)
- zfyve27.L (zinc finger FYVE domain containing 27 L homeolog)

Identifier: GO:0071786
Synonyms: endoplasmic reticulum tubular network organisation; ER tubular network organisation; ER tubular network organization
Parent terms: is a endoplasmic reticulum organization
Child terms with annotated genes: endoplasmic reticulum tubular network formation (1); endoplasmic reticulum tubular network maintenance (2); endoplasmic reticulum tubular network membrane organization (3)
